ZNF318 (zinc finger protein 318)
Homo sapiens, ChEA3 tissue library, circulatory

Content: genes co-expressed with the factor in samples of this tissue

Co-expressed genes (300):
MARF1, SETD5, SP1, KMT2A, YLPM1, PUM2, MED13L, ZKSCAN8, EP300, SOS1, POGZ, RPRD2, TNRC6A, RFX7, CREBBP, SMARCA2, MLLT10, ASXL2, RBL2, GPATCH8, NSD3, BPTF, AFF1, EIF4EBP2, KAT6A,
WNK1, FOXN3, PRRC2C, SECISBP2L, PRDM2, LRRC37A4P, ZBTB26, TRIM44, WAC, MECP2, BLTP3A, ZNF532, RABGAP1, LATS1, CDK19, NR2C2, CLASP1, NCOR1, PAK2, TJP1, NIPBL, RSF1, SYNRG, RABEP1, RB1,
SIN3A, ROCK1, PIAS1, NCBP3, IREB2, ANKRD17, WDR19, UBXN7, RP11-147L13.7, MBTD1, SETD2, MAML1, PIK3CA, CDK12, SESTD1, RERE, ERC1, CRTC3, PHF3, RAD50, SRRM2, TRIM33, TSC1, MRTFB, RBM33,
SEC24B, IL6ST, CCDC146, TRIM56, FCHO2, ZC3H11A, CAMSAP2, SYNJ1, KAT6B, KDM2A, GATAD1, USF3, TAB3, SLC12A6, ZNF507, ZNF664, DDX17, NID1, SNX1, PHF10, SCAF11, ATRX, TTBK2, AKAP11, MED1,
ZKSCAN1, SF3B1, BICRAL, RGPD6, SH3D19, AGO4, HERC2P9, ZNF782, PNISR, LGALS8, ATOSA, HELZ, ATF7, ASB14, PPP4R3B, SPEN, CNTRL, MIA3, ARHGEF6, ATXN7, ANKRD26, CGGBP1, KMT2C, PCM1, C2CD5,
BMPR2, TOP2B, PHF21A, LRCH1, NCOA6, MYCBP2, SRSF11, EFCAB14, AFF4, GNAQ, FAXDC2, PCNX1, UBR5, TLDC2, PIKFYVE, NFAT5, CEP57, REV3L, GOLGB1, MAML2, WASL, MSL1, RASA1, KTN1, CBLB,
PTPN12, SBF2, AAK1, MYO15B, HOOK3, DDI2, NSD1, ZBTB44, EPC2, ARFGEF1, FOXJ3, PHIP, USP34, VEZF1, PKN2, KDM6A, TET2, ZNF609, PARP11, VPS54, CD302, ABLIM1, ZNF510, RCOR3, CAPN7,
ASH1L, TPR, SRPK2, CTDSP2, STX17, ATF7IP, ARID1A, RBM26, TUT4, ZMYM2, BLTP1, SCAF8, OGT, WDR26, PCMTD2, ARL17A, BAZ2B, ARPIN, PHF12, VAMP4, DICER1, BRD10, ZCCHC14, GMCL1, BAZ2A,
POLR2J2, CCDC88A, CEP350, TCF12, CREB1, TAF1, ABCA6, FAM117B, KIAA1143, TAOK1, DCAF8, ITSN2, CHD2, NFX1, FNBP1, WASH5P, STRN, NPEPPS, UBN2, CALCOCO2, SLC5A12, SOS2, AGL, ZC3H13, ARID2,
SMG1, KLF3, CBL, SMAD9, DNAH6, PJA2, MBNL3, ROCK2, PAN2, KDM7A, BRWD3, TMEM192, SCN4A, FAM185BP, ATG2B, FNTA, SH3GLB1, R3HDM1, QKI, ZFP3, PAPOLA, RNF103, ZMIZ1, GTF2I, RFX3,
SIK2, ALMS1, ARHGEF12, DPP8, DPY19L4, ZMYM4, LUC7L3, TRIP11, KCTD9P1, BOD1L1, MED13, AKAP9, EP400, N4BP2, FAM13B, XRN1, PDPR, SEMA6A, RNF138P1, FOXO1, ZNF33A, NKTR, LRCH3, OTUD4, DBT,
BCLAF1, TMPRSS13, TCAF1, SYNE2, TMT1A, OGA, ZC3H7A, ATXN2, STAG3, LOC100421166, LRRC37A3, ZMYND11, ZNF700, MEGF9, GHR, ARID1B, NFATC3, STX16, AL590762.10, AC067945.3, ETS1, MYLK3, KHDC4, RC3H2, FCHSD2
